# gland morphogenesis (GO:0022612)

Organism: Homo sapiens
Source: miEAA, GO Annotations indirect mature

microRNAs (149):
- hsa-miR-6730-3p
- hsa-miR-939-5p
- hsa-miR-4489
- hsa-miR-205-5p
- hsa-miR-19b-1-5p
- hsa-miR-335-5p
- hsa-miR-6848-5p
- hsa-miR-1237-5p
- hsa-let-7b-5p
- hsa-miR-615-3p
- hsa-miR-6133
- hsa-miR-6818-5p
- hsa-miR-3165
- hsa-miR-4276
- hsa-miR-4633-3p
- hsa-miR-6822-3p
- hsa-miR-6766-5p
- hsa-miR-328-3p
- hsa-miR-125b-5p
- hsa-miR-3175
- hsa-miR-765
- hsa-miR-3191-3p
- hsa-miR-4652-5p
- hsa-miR-4716-3p
- hsa-miR-6830-5p
- hsa-miR-30b-3p
- hsa-miR-5194
- hsa-miR-9500
- hsa-miR-6772-3p
- hsa-miR-6764-5p
- hsa-miR-1321
- hsa-miR-6500-5p
- hsa-miR-4488
- hsa-miR-215-5p
- hsa-miR-6734-5p
- hsa-miR-6783-5p
- hsa-miR-6129
- hsa-miR-1343-5p
- hsa-miR-4739
- hsa-miR-3677-5p
- hsa-miR-4447
- hsa-miR-144-3p
- hsa-miR-4784
- hsa-miR-766-3p
- hsa-miR-6127
- hsa-miR-200c-3p
- hsa-miR-1249-5p
- hsa-miR-3660
- hsa-miR-4424
- hsa-miR-4300
- hsa-miR-920
- hsa-miR-192-5p
- hsa-miR-651-3p
- hsa-miR-3185
- hsa-miR-4524a-3p
- hsa-miR-6851-5p
- hsa-miR-4795-5p
- hsa-miR-222-3p
- hsa-miR-204-5p
- hsa-miR-4294
- hsa-miR-1257
- hsa-miR-4530
- hsa-miR-200b-3p
- hsa-miR-615-5p
- hsa-miR-3150b-3p
- hsa-miR-183-5p
- hsa-miR-6802-5p
- hsa-miR-574-5p
- hsa-miR-6794-5p
- hsa-miR-8065
- hsa-miR-5007-5p
- hsa-miR-3144-5p
- hsa-miR-7113-5p
- hsa-miR-1-3p
- hsa-miR-4472
- hsa-miR-4534
- hsa-miR-6134
- hsa-miR-3689d
- hsa-miR-122-5p
- hsa-miR-4448
- hsa-miR-4435
- hsa-miR-4526
- hsa-miR-2115-5p
- hsa-miR-25-3p
- hsa-miR-6130
- hsa-miR-6858-5p
- hsa-miR-1180-3p
- hsa-miR-4268
- hsa-miR-6738-5p
- hsa-miR-6770-5p
- hsa-miR-650
- hsa-miR-6824-5p
- hsa-miR-4536-5p
- hsa-miR-6798-5p
- hsa-miR-6846-5p
- hsa-miR-3148
- hsa-miR-4779
- hsa-miR-92a-3p
- hsa-miR-4433b-3p
- hsa-miR-5591-5p
- hsa-miR-6731-5p
- hsa-miR-345-3p
- hsa-miR-6800-5p
- hsa-miR-6726-5p
- hsa-miR-8085
- hsa-miR-6756-5p
- hsa-miR-1910-3p
- hsa-miR-6797-5p
- hsa-miR-1914-3p
- hsa-miR-149-5p
- hsa-miR-124-3p
- hsa-miR-133a-3p
- hsa-miR-3612
- hsa-miR-184
- hsa-miR-18a-5p
- hsa-miR-1915-3p
- hsa-miR-664b-5p
- hsa-miR-6746-5p
- hsa-miR-5190
- hsa-miR-6745
- hsa-miR-7106-5p
- hsa-miR-6742-5p
- hsa-miR-625-5p
- hsa-miR-4725-5p
- hsa-miR-3151-5p
- hsa-miR-6796-5p
- hsa-miR-6834-5p
- hsa-miR-186-5p
- hsa-miR-4510
- hsa-miR-4766-5p
- hsa-miR-4756-5p
- hsa-miR-363-5p
- hsa-miR-1827
- hsa-miR-3622b-5p
- hsa-miR-1226-5p
- hsa-miR-423-5p
- hsa-miR-4697-5p
- hsa-miR-6748-5p
- hsa-miR-92a-2-5p
- hsa-miR-6875-5p
- hsa-miR-3126-5p
- hsa-miR-3691-5p
- hsa-miR-2467-5p
- hsa-miR-6719-3p
- hsa-miR-338-3p
- hsa-miR-6511a-5p
- hsa-miR-877-3p
- hsa-miR-4689
- hsa-miR-6810-5p
